# fibrillar collagen trimer

Organism: Macaca mulatta
Source: Gene Ontology annotations
Aspect: cellular component
Evidence codes: IEA electronic annotation

Any triple helical collagen trimer that forms fibrils.

Genes annotated directly: part of, IEA (6):
COL1A1 COL27A1 COL2A1 COL3A1 COL5A2 LUM

Further genes annotated to more specific terms (5):
COL11A1, COL1A2, COL24A1, COL5A1, COL5A3

Identifier: GO:0005583
Parent terms: is a collagen trimer; is a extracellular protein-containing complex; part of fibrillar collagen complex
Child terms with annotated genes: collagen type I trimer (2); collagen type II trimer (1); collagen type III trimer (1); collagen type V trimer (3); collagen type XI trimer (3); collagen type XXIV trimer (1); collagen type XXVII trimer (1)
